Organism: Sus scrofa
Source: Gene Ontology annotations
Aspect: molecular function
Evidence codes: IEA electronic annotation

Genes annotated directly (1):
- F1S6P3: enables, IEA

GO term: hydroxyisourate hydrolase activity
Catalysis of the reaction: 5-hydroxyisourate + H2O = 5-hydroxy-2-oxo-4-ureido-2,5-dihydro-1H-imidazole-5-carboxylate + H+.
Identifier: GO:0033971
Parent terms: is a hydrolase activity, acting on carbon-nitrogen (but not peptide) bonds, in cyclic amides
